Gene list: production of miRNAs involved in gene silencing by miRNA (GO:0035196)
Species: Caenorhabditis elegans
Database: WormEnrichr library GO Biological Process 2018
Set type: genes annotated to a Gene Ontology biological process

Genes (14):
- alg-1 (Protein argonaute-1)
- alg-2 (Protein argonaute-1)
- dcr-1 (Death-promoting deoxyribonuclease)
- ddx-17 (RNA helicase)
- ddx-23 (putative ATP-dependent RNA helicase DDX23)
- drsh-1 (Ribonuclease 3)
- lin-28 (Protein lin-28)
- mut-7 (Exonuclease mut-7)
- ncbp-1 (Nuclear cap-binding protein subunit 1)
- pash-1 (DRBM domain-containing protein)
- pmlr-1 (FHA domain-containing protein)
- pup-2 (PAP-associated domain-containing protein)
- srrt-1 (Serrate RNA effector molecule homolog)
- sut-6 (FHA domain-containing protein)
